# mRNA 3'-end processing

Organism: Caenorhabditis elegans
Source: Gene Ontology annotations
Aspect: biological process
Evidence codes: IBA biological aspect of ancestor; IEA electronic annotation; IMP mutant phenotype; ISS sequence or structural similarity; NAS non-traceable author statement

Any process involved in forming the mature 3' end of an mRNA molecule.

Genes annotated directly (5):
- cids-1 (CID domain-containing protein 1): involved in, IMP PMID:18946043; IBA
- cids-2 (CID domain-containing protein): involved in, IMP PMID:18946043; IBA
- cpsf-2 (putative cleavage and polyadenylation specificity factor subunit 2): involved in, ISS PMID:15790806
- ncbp-1 (Nuclear cap-binding protein subunit 1): involved in, NAS PMID:9342333
- ncbp-2 (Nuclear cap-binding protein subunit 2): involved in, NAS PMID:9342333

Genes annotated directly: involved in, IEA (7):
pcf-11 pfs-2 cpf-2 cpf-1 clpf-1 suf-1 cfim-1

Genes annotated directly: involved in, IBA (7):
- gld-2 (Poly(A) RNA polymerase gld-2;polynucleotide adenylyltransferase)
- gls-1 (Germline survival defective-1)
- pup-3 (PAP-associated domain-containing protein)
- C53A5.16 (Poly(A) RNA polymerase mitochondrial-like central palm domain-containing protein)
- gldr-2 (PAP-associated domain-containing protein)
- cpsf-4 (Cleavage and polyadenylation specificity factor subunit 4)
- nrd-1 (CID domain-containing protein)

Complexes and other annotated entities (1):
- Nuclear cap-binding complex: involved in, NAS PMID:9342333

Further genes annotated to more specific terms (8):
- K07A1.15 (Sm domain-containing protein)
- cfim-2 (Cleavage and polyadenylation specificity factor subunit 6;RRM domain-containing protein)
- ssup-72 (RNA polymerase II subunit A C-terminal domain phosphatase ssup-72)
- fipp-1 (Pre-mRNA polyadenylation factor Fip1 domain-containing protein)
- angl-1 (Endonuclease/exonuclease/phosphatase domain-containing protein)
- cpsf-3 (Cleavage and polyadenylation specificity factor subunit 3)
- C49H3.4 (Sm domain-containing protein)
- cdl-1 (Histone RNA hairpin-binding protein)

Identifier: GO:0031124
Synonyms: mRNA 3' end processing
Parent terms: is a mRNA processing; is a RNA 3'-end processing
Child terms with annotated genes: mRNA 3'-end processing by stem-loop binding and cleavage (6); mitochondrial mRNA 3'-end processing (1); mRNA alternative polyadenylation (1); co-transcriptional mRNA 3'-end processing, cleavage and polyadenylation pathway (2)
